Organism: Homo sapiens
Source: Harmonizome dataset DGIdb Drug Targets 2026
Set type: drug
Association: protein-drug associations by data aggregation and curation
Measurement: association by data aggregation

Genes (7):
LCAT, CALCA, TSHR, TARDBP, NR3C1, ESR1, AR

Set: TESTOSTERONE PROPIONATE
A steroid ester that has formula C22H32O3. (Chemical Entities of Biological Interest Ontology, CHEBI_9466)
Link: https://dgidb.org/results?searchType=drug&searchTerms=TESTOSTERONE PROPIONATE
